# ZNF611 (zinc finger protein 611)

Organism: Homo sapiens
Source: ChEA3 tissue library, retina
Content: genes co-expressed with the factor in samples of this tissue

Co-expressed genes (300):
SMG1P7, RP11-353N4.5, GAGE1, SPDYE22P, ZNF345, SGSM1, SNX29P2, RP1-130L23.1, OR1J4, ACSM3, ARL17A, F9, AC093166.3, OR1L8, RP11-15B24.5, HAP1, AKR1B10P2, PTCHD1, AKAP4, ZNF440, LILRB5, CTD-2613O8.1, RP11-548K12.2, GRAP2, ITPRID1,
FAM227B, SCUBE2, TRIM72, G6PC1, UGT1A7, MTCYBP3, DMBT1L1, DNAJB7, RGSL1, LRRC25, SLC9B1P3, RP11-797H7.1, TRIM66, SIRPB2, MS4A8, NCF1, HNRNPA3P11, SLC5A1, SCGB2B2, TRAPPC3L, TERB1, CYP3A43, MTND3P3, MTCO1P9, GOLGA2P9,
MTND5P19, MTND2P24, LPO, AXDND1, MTND3P2, MTCYBP11, SLC28A2, BP-2189O9.2, RP11-12A20.7, IQCJ, LECT2, SLC36A3, OR6C64P, HAMP, SPATA31G1, OR10H3, ADAM2, ERVV-1, MCTP2, ANP32D, OR10K2, RP11-461G12.2, SLC15A1, ALG13, MTND5P7,
POTEI, NR1H4, RAB6C-AS1, KCNE1, CRIPTO, OR4K8P, RP11-15J23.1, COL6A4P1, CFAP97D1, RPS2P45, AP000705.8, SRRM1P3, MTND1P11, ANKEF1, RPL21P135, AC115115.4, HNRNPA1P73, ADCY4, RP11-1109M24.14, GEMIN6, SSX2B, NLRP12, RP11-492D6.3, KLF17, TCAM1P,
RP11-17M15.2, ACTG1P17, PATL2, HRH4, MTND3P9, CYP2A13, MTATP8P1, SLC36A2, CRTAM, KLRK1, FPGT-TNNI3K, DRC7, TRPV6, HNRNPA3P4, RP1-223H12.5, FOXI2, UBTFL11, RP11-726G23.12, HSD3B1, MTCO3P5, RP3-449O17.1, RP11-693N9.2, DEFB129, KLRC1, GTF2IP7,
RERGL, FER1L6, SLC5A12, FAM221B, NBPF6, AC027612.6, BEND2, MTND4P27, USP29, KRTAP21-4P, SLC44A3-AS1, SPIB, KRT42P, OVCH1, MTND4P23, ZNF157, TMEM52B, CD300LD, LRRC69, MTND2P21, ADIPOQ, TNFSF14, AC004381.8, RP11-77H9.1, PON3,
CTD-2132H18.5, POLR1G, SFT2D3, TRPC6P1, A1CF, RP11-452D2.2, GGT3P, OR4C7P, GRID1, ADAM18, SCGB2A2, MARK2P4, SLC2A9, NF1P7, FCN1, CFHR3, ANKRD44, MAGEB10, MAPK13, SPATA31A7, OR10G3, MTND2P33, RP11-241F15.3, BAGE2, RP11-208P4.1,
FBXO40, MIXL1, RP4-673D20.3, RP11-216M21.1, MTND2P15, NF1P9, CSTL1, MCPH1, DMC1, SLC7A9, UGT3A1, ALG1L2, RAET1E, SPATA17, DENND2C, RP11-30P21.2, FAM106A, FTLP6, OR4C5, COLEC10, ZSWIM1, AC073072.6, HSH2D, FAM9A, CASP5,
OR5I1, PLIN5, EXD1, PYHIN5P, AC068279.3, PTPN7, ACSM4, MTND5P8, RP11-169K17.2, HAL, AC019109.1, HMGB1P32, MMAA, GALNTL5, MRPS17P1, AC092933.4, AC010967.1, BPIFA4P, MEFV, DAO, RNF125, CXorf51B, PDZD9, IQCF1, LINC03042,
TRIM51FP, CASP1P2, AC110926.4, CYP2A6, LDLRAD1, TLX1, MTND5P12, LRRC37A11P, GOLGA6A, AC107081.1, RP11-88L20.1, CCDC63, DDX3P3, HSPD1P3, AC140725.7, XIRP2, CCNYL2, SERPINA9, ASB15, FAM182B, PLEKHG7, MTND5P29, TRBV7-3, CTB-23I7.1, PATE3,
ANTXRL, TNNI3, MTND6P22, ZNF665, TASL, RP3-499B10.3, ADAM20P1, OR7E115P, RP11-177B4.1, OR1J1, CCL16, PARP11, GOLGA6L1, RP11-60C6.3, RP11-629F19.1, PDLIM1P3, MTCO3P42, NME8, CAMKMT, TRIM31, OR52W1, OR4A2P, RPL34P3, OR52A1, HTR3A,
NPIPB11, RP11-536C10.13, DEFB128, FAM110D, KIR2DS2, MTND2P22, IGHVII-20-3, GABRA2, PIPSL, HLA-DRB6, CTB-95D12.1, UBE2L5, SPIN2A, NBR2, FCRL4, OR2M7, ANKRD66, AC015922.5, TAS2R40, RP11-294C11.8, DUOX1, OR51H1, ARGFXP2, IRAK1BP1, PBOV1
